microRNA set: IRF2
Species: Homo sapiens
Database: miEAA, TransmiR Transcription factors precursor

microRNAs (29):
hsa-mir-101-1 hsa-mir-10392 hsa-mir-10393 hsa-mir-10396a hsa-mir-10399 hsa-mir-10a hsa-mir-12136 hsa-mir-1255b-2 hsa-mir-1284 hsa-mir-3202-1 hsa-mir-3202-2 hsa-mir-320a hsa-mir-320e hsa-mir-3614 hsa-mir-3648-2 hsa-mir-3671 hsa-mir-3692 hsa-mir-4485 hsa-mir-4529 hsa-mir-4640 hsa-mir-4722 hsa-mir-5193 hsa-mir-550a-1 hsa-mir-550a-3 hsa-mir-623
hsa-mir-663a hsa-mir-6748 hsa-mir-6889 hsa-mir-7703
